autosomal dominant distal hereditary motor neuronopathy 10
Mus musculus, Alliance of Genome Resources disease annotations

An autosomal dominant distal hereditary motor neuronopathy that is characterized clinically by length-dependent motor neuropathy primarily affecting the lower limbs and that has material basis in heterozygous mutation in the EMILIN1 gene on chromosome 2p23.

Identifier: DOID:0081399
Synonyms: DHMN10; Distal Hereditary Motor Neuronopathy Type 10; distal hereditary motor neuronopathy type X; distal hereditary motor neuropathy 10; distal hereditary motor neuropathy type X; EMILIN-1-RELATED DISEASE
Parent terms: is a autosomal dominant distal hereditary motor neuronopathy
Evidence codes: IEA electronic annotation

Associated genes (1):
- Emilin1 (elastin microfibril interfacer 1): implicated via orthology, IEA based on EMILIN1 (Hsa)
